UTP biosynthetic process
Candida albicans SC5314, Gene Ontology annotations

The chemical reactions and pathways resulting in the formation of UTP, uridine (5'-)triphosphate.

Identifier: GO:0006228
Synonyms: UTP anabolism; UTP biosynthesis; UTP formation; UTP synthesis
Parent terms: is a nucleoside triphosphate biosynthetic process; is a pyrimidine ribonucleoside triphosphate biosynthetic process; is a pyrimidine ribonucleotide biosynthetic process; is a UTP metabolic process
Aspect: biological process
Evidence codes: IEA electronic annotation

Genes annotated directly (1):
- YNK1 (nucleoside diphosphate kinase): acts upstream of or within, IEA
